# chromosome 19p13.13 deletion syndrome

Organism: Homo sapiens
Source: DISEASES (Jensen lab), knowledge channel; confidence from 1 to 5

A chromosomal deletion syndrome that has material basis in a chromosome 19p13.13 deletion and that is characterized by an unusually large head size, tall stature, and intellectual disability that is usually moderate in severity.

Genes annotated directly: confidence 5, MedlinePlus (6):
- ABCA1 (ATP binding cassette subfamily A member 1)
- BEST2 (bestrophin 2)
- CACNA1A (calcium voltage-gated channel subunit alpha1 A)
- CALR (calreticulin)
- MAST1 (microtubule associated serine/threonine kinase 1)
- NFIX (nuclear factor I X)

Identifier: DOID:0060426
Parent terms: is a autosomal dominant disease; is a chromosomal deletion syndrome
